Organism: Mus musculus
Source: MSigDB 2026.2.Mm, GO biological process

Members (5):
Map3k7, Ripk1, Ripk3, Cyld, Birc2

Gene set: GOBP_RIPOPTOSOME_ASSEMBLY
ripoptosome assembly
Exact source: GO:0097343
